Organism: Saccharomyces cerevisiae
Source: YeastEnrichr library GO Biological Process 2018
Set type: genes annotated to a Gene Ontology biological process

Genes (26):
POL5, POP5, NSR1, THG1, RRP9, POP4, CSL4, RRP8, DBP2, POP3, RPL3, RRP17, POP7, ZUO1, RPL30, POP6, UTP21, PWP1, PIH1, RRP1, EBP2, CBF5, UTP22, MRPL3, POP8,
RRP7

Gene list: NOP56
